PD230488
Homo sapiens, Probes & Drugs

Targets (4):
- HTT (huntingtin): biochemical pActivity 4.6
- ALDH1A1 (aldehyde dehydrogenase 1 family member A1): biochemical pActivity 5.0
- NPSR1 (neuropeptide S receptor 1): biochemical pActivity 5.0
- LMNA (lamin A/C): biochemical pActivity 4.45
